Self-reported deep venous thrombosis 20002 1094
Homo sapiens, Enrichr library UK Biobank GWAS v1

Set type: genes mapped to variants associated with a trait
Resource: https://www.ukbiobank.ac.uk/tag/gwas/

Genes (16):
ATP1B1, BRINP3, DCAF6, EDEM2, F11, F2, F5, FGG, GRM8, KLKB1, MADD, PTPRJ, SLC39A13, SURF6, TSPAN15, ZFPM2
